Organism: Homo sapiens
Source: DSigDB
Evidence: PubChem bioassay activity

Targets (1):
- EHMT2 (euchromatic histone lysine methyltransferase 2): Potency 9.4662 uM

Compound: Fenclonine
